Organism: Homo sapiens
Source: Rat Genome Database disease ontology annotations
Evidence codes: EXP inferred from experiment; IAGP association of genotype and phenotype

Genes annotated directly (1):
- PDGFRB (platelet derived growth factor receptor beta): EXP from CTD; IAGP from ClinVar; IAGP from OMIM; 4 more

Disease: Penttinen-Aula Syndrome
Identifier: DOID:9004860
Synonyms: ACROOSTEOLYSIS-KELOID-LIKE LESIONS-PREMATURE AGING SYNDROME; PENTT; Penttinen syndrome; premature aging syndrome Penttinen type
Parent terms: is a syndrome; is a progeria; is a Acro-Osteolysis; is a Congenital Limb Deformities
